Disease: autosomal recessive intellectual developmental disorder 43
Species: Caenorhabditis elegans
Database: Alliance of Genome Resources disease annotations
Description: An autosomal recessive intellectual developmental disorder that is characterized by impaired intellectual development, poor language skills, short stature, and dysmorphic features and that has material basis in homozygous mutation in the KIAA1033 gene (WASHC4) on chromosome 12q23. Some patients may have significant motor delays.
Identifier: DOID:0081207
Synonyms: INTELLECTUAL DISABILITY, AUTOSOMAL RECESSIVE 43; Mental Retardation, Autosomal Recessive 43; MRT43; WASHC4-RELATED CONDITION
Parent terms: is a autosomal recessive intellectual developmental disorder
Evidence codes: IEA electronic annotation

Associated genes (1):
- wshc-4 (HEPN_LA2681 domain-containing protein): implicated via orthology, IEA based on WASHC4 (Hsa)
